Phenotype: Pneumothorax
Organism: Homo sapiens
Source: Human Phenotype Ontology gene annotations
Accumulation of air in the pleural cavity leading to a partially or completely collapsed lung.
Identifier: HP:0002107
Synonyms: Collapsed lung
Parent terms: is a Abnormal pleura morphology
Child terms with annotated genes: Spontaneous pneumothorax (23); Repeated pneumothoraces (6)

Genes with this phenotype in their diseases (66):
- ACTA2 (actin alpha 2, smooth muscle): Familial thoracic aortic aneurysm and aortic dissection (ORPHA:91387, occasional)
- BTNL2 (butyrophilin like 2): sarcoidosis, susceptibility to, 2 (OMIM:612387); Sarcoidosis (ORPHA:797, occasional)
- CEACAM3 (CEA cell adhesion molecule 3): Cystic fibrosis (ORPHA:586, very rare)
- CEACAM6 (CEA cell adhesion molecule 6): Cystic fibrosis (ORPHA:586, very rare)
- CFTR (CF transmembrane conductance regulator): Cystic fibrosis (ORPHA:586, very rare)
- CHST14 (carbohydrate sulfotransferase 14): Musculocontractural Ehlers-Danlos syndrome (ORPHA:2953, occasional); Ehlers-Danlos syndrome, musculocontractural type 1 (OMIM:601776, 3/6)
- CLCA4 (chloride channel accessory 4): Cystic fibrosis (ORPHA:586, very rare)
- CLPB (ClpB family mitochondrial disaggregase): 3-methylglutaconic aciduria-neonatal cataract-neurologic involvement-congenital neutropenia syndrome (ORPHA:445038, very rare)
- COL3A1 (collagen type III alpha 1 chain): autosomal dominant Ehlers-Danlos syndrome, vascular type (OMIM:130050, 2/2); Vascular Ehlers-Danlos syndrome (ORPHA:286, occasional)
- DCTN4 (dynactin subunit 4): Cystic fibrosis (ORPHA:586, very rare)
- DDR2 (discoidin domain receptor tyrosine kinase 2): warburg-cinotti syndrome (OMIM:618175, 2/6)
- DSE (dermatan sulfate epimerase): Musculocontractural Ehlers-Danlos syndrome (ORPHA:2953, occasional)
- EDNRA (endothelin receptor type A): Cystic fibrosis (ORPHA:586, very rare)
- EFEMP2 (EGF-like fibulin extracellular matrix protein 2): Autosomal recessive cutis laxa type 1 (ORPHA:90349, frequent); Familial thoracic aortic aneurysm and aortic dissection (ORPHA:91387, occasional)
- ELN (elastin): Familial thoracic aortic aneurysm and aortic dissection (ORPHA:91387, occasional)
- EXT1 (exostosin glycosyltransferase 1): Multiple osteochondromas (ORPHA:321, very rare)
- EXT2 (exostosin glycosyltransferase 2): Multiple osteochondromas (ORPHA:321, very rare)
- FBLN5 (fibulin 5): Autosomal recessive cutis laxa type 1 (ORPHA:90349, frequent)
- FBN1 (fibrillin 1): Marfan syndrome (OMIM:154700, 6/53); Familial thoracic aortic aneurysm and aortic dissection (ORPHA:91387, occasional)
- FBXO11 (F-box protein 11): intellectual developmental disorder with dysmorphic facies and behavioral abnormalities (OMIM:618089, 1/20)
- FLCN (folliculin): Birt-Hogg-Dubé syndrome (ORPHA:122, occasional); Familial spontaneous pneumothorax (ORPHA:2903, very frequent)
- FOXE3 (forkhead box E3): Familial thoracic aortic aneurysm and aortic dissection (ORPHA:91387, occasional)
- GCLC (glutamate-cysteine ligase catalytic subunit): Cystic fibrosis (ORPHA:586, very rare)
- GSTM3 (glutathione S-transferase mu 3): Cystic fibrosis (ORPHA:586, very rare)
- HEY2 (hes related family bHLH transcription factor with YRPW motif 2): Familial thoracic aortic aneurysm and aortic dissection (ORPHA:91387, occasional)
- HFE (homeostatic iron regulator): Cystic fibrosis (ORPHA:586, very rare)
- HLA-DRB1 (major histocompatibility complex, class II, DR beta 1): Sarcoidosis (ORPHA:797, occasional)
- HMOX1 (heme oxygenase 1): Cystic fibrosis (ORPHA:586, very rare)
- HRAS (HRas proto-oncogene, GTPase): Costello syndrome (OMIM:218040)
- IPO8 (importin 8): VISS syndrome (OMIM:619472, 1/9)
- KCNN4 (potassium calcium-activated channel subfamily N member 4): Cystic fibrosis (ORPHA:586, very rare)
- LAMA3 (laminin subunit alpha 3): Severe generalized junctional epidermolysis bullosa (ORPHA:79404, very rare)
- LAMB3 (laminin subunit beta 3): Severe generalized junctional epidermolysis bullosa (ORPHA:79404, very rare)
- LAMC2 (laminin subunit gamma 2): Severe generalized junctional epidermolysis bullosa (ORPHA:79404, very rare)
- LOX (lysyl oxidase): Familial thoracic aortic aneurysm and aortic dissection (ORPHA:91387, occasional)
- LTBP1 (latent transforming growth factor beta binding protein 1): Autosomal recessive cutis laxa type 1 (ORPHA:90349, frequent)
- MAT2A (methionine adenosyltransferase 2A): Familial thoracic aortic aneurysm and aortic dissection (ORPHA:91387, occasional)
- MFAP5 (microfibril associated protein 5): Familial thoracic aortic aneurysm and aortic dissection (ORPHA:91387, occasional)
- MIF (macrophage migration inhibitory factor): Cystic fibrosis (ORPHA:586, very rare)
- MYH11 (myosin heavy chain 11): Familial thoracic aortic aneurysm and aortic dissection (ORPHA:91387, occasional)
- MYLK (myosin light chain kinase): Familial thoracic aortic aneurysm and aortic dissection (ORPHA:91387, occasional)
- PRDM10 (PR/SET domain 10): Birt-Hogg-Dubé syndrome (ORPHA:122, occasional)
- PRKG1 (protein kinase cGMP-dependent 1): Familial thoracic aortic aneurysm and aortic dissection (ORPHA:91387, occasional)
- SERPINA1 (serpin family A member 1): Cystic fibrosis (ORPHA:586, very rare)
- SLC11A1 (solute carrier family 11 member 1): Cystic fibrosis (ORPHA:586, very rare)
- SLC25A24 (solute carrier family 25 member 24): Fontaine progeroid syndrome (OMIM:612289)
- SLC26A9 (solute carrier family 26 member 9): Cystic fibrosis (ORPHA:586, very rare)
- SLC31A1 (solute carrier family 31 member 1): neurodegeneration and seizures due to copper transport defect (OMIM:620306, 1/1)
- SLC34A2 (solute carrier family 34 member 2): Pulmonary alveolar microlithiasis (ORPHA:60025, occasional)
- SLC6A14 (solute carrier family 6 member 14): Cystic fibrosis (ORPHA:586, very rare)
- SLC9A3 (solute carrier family 9 member A3): Cystic fibrosis (ORPHA:586, very rare)
- SMAD2 (SMAD family member 2): Familial thoracic aortic aneurysm and aortic dissection (ORPHA:91387, occasional)
- SMAD3 (SMAD family member 3): aneurysm-osteoarthritis syndrome (OMIM:613795, 1/29); Familial thoracic aortic aneurysm and aortic dissection (ORPHA:91387, occasional)
- SMAD4 (SMAD family member 4): Familial thoracic aortic aneurysm and aortic dissection (ORPHA:91387, occasional)
- STX1A (syntaxin 1A): Cystic fibrosis (ORPHA:586, very rare)
- TGFB1 (transforming growth factor beta 1): Cystic fibrosis (ORPHA:586, very rare)
- TGFB2 (transforming growth factor beta 2): Loeys-Dietz syndrome 4 (OMIM:614816, 1/17); Familial thoracic aortic aneurysm and aortic dissection (ORPHA:91387, occasional)
- TGFB3 (transforming growth factor beta 3): Familial thoracic aortic aneurysm and aortic dissection (ORPHA:91387, occasional)
- TGFBR1 (transforming growth factor beta receptor 1): Familial thoracic aortic aneurysm and aortic dissection (ORPHA:91387, occasional)
- TGFBR2 (transforming growth factor beta receptor 2): Familial thoracic aortic aneurysm and aortic dissection (ORPHA:91387, occasional)
- THSD4 (thrombospondin type 1 domain containing 4): Familial thoracic aortic aneurysm and aortic dissection (ORPHA:91387, occasional)
- TSC1 (TSC complex subunit 1): Lymphangioleiomyomatosis (ORPHA:538, frequent)
- TSC2 (TSC complex subunit 2): Lymphangioleiomyomatosis (ORPHA:538, frequent)
- TXNDC15 (thioredoxin domain containing 15): meckel syndrome 14 (OMIM:619879, 1/4)
- WARS2 (tryptophanyl tRNA synthetase 2, mitochondrial): parkinsonism-dystonia 3, childhood-onset (OMIM:619738, 1/1)
- ZFPM2 (zinc finger protein, FOG family member 2): diaphragmatic hernia 3 (OMIM:610187, 1/1)

Genes in whose patients this phenotype was looked for and not seen (2):
- EMILIN1 (elastin microfibril interfacer 1): arterial tortuosity-bone fragility syndrome (OMIM:620908, 0/6)
- GINS3 (GINS complex subunit 3): Meier-Gorlin syndrome 9 (OMIM:621512, 0/1)

Further genes annotated to more specific terms (15):
- ABL1 (ABL proto-oncogene 1, non-receptor tyrosine kinase)
- ADAMTS2 (ADAM metallopeptidase with thrombospondin type 1 motif 2)
- ADAMTS3 (ADAM metallopeptidase with thrombospondin type 1 motif 3)
- ATP6V1E1 (ATPase H+ transporting V1 subunit E1)
- B3GALT6 (beta-1,3-galactosyltransferase 6)
- CAV1 (caveolin 1)
- CCR2 (C-C motif chemokine receptor 2)
- DZIP1L (DAZ interacting zinc finger protein 1 like)
- MAP2K1 (mitogen-activated protein kinase kinase 1)
- MAU2 (MAU2 sister chromatid cohesion factor)
- NRAS (NRAS proto-oncogene, GTPase)
- PKHD1 (PKHD1 ciliary IPT domain containing fibrocystin/polyductin)
- RAI1 (retinoic acid induced 1)
- SFTPB (surfactant protein B)
- SFTPC (surfactant protein C)
